# Cxcl3

Organism: Mus musculus
Source: miEAA, NPInter mature

microRNAs (12):
- mmu-miR-151-3p
- mmu-miR-186-3p
- mmu-miR-200b-3p
- mmu-miR-200c-3p
- mmu-miR-216a-5p
- mmu-miR-216b-5p
- mmu-miR-302a-3p
- mmu-miR-410-3p
- mmu-miR-429-3p
- mmu-miR-694
- mmu-miR-708-3p
- mmu-miR-875-3p
